Organism: Homo sapiens
Source: Enrichr library ARCHS4 TFs Coexp
Set type: genes whose expression correlates most with the named gene across public RNA-seq samples
Resource: http://amp.pharm.mssm.edu/archs4

Genes (299):
AC130709.1, ADAM6, ADAMTS7, AHCY, AIF1L, ANKRD13B, AP2A1, APELA, ARID3B, AURKAIP1, B4GALT2, BAX, BBC3, BCL2L12, BOD1L2, BSG, C10orf62, C16orf82, CACNA1H, CARM1, CBS, CBX2, CCDC136, CCHCR1, CDC25A,
CDC34, CDCA5, CDH24, CDT1, CECR2, CENPO, CENPV, CHAF1A, CHD4, CHTF18, CIB2, CIMAP1D, CLDN6, COL26A1, COL9A3, COX8A, CSNK1E, CTB-50L17.10, CYP2S1, CYTH2, DAG1, DAZAP1, DBN1, DBNDD1, DHFR,
DNMT3B, DPP3, DPYSL3, DVL2, DYNC2I2, E2F1, ECI1, EEF1D, EEF2, EFS, EHMT2, EIF5A, EMD, ENTR1, EPHA1, EPHB4, EPN1, ERCC2, ERF, FAM171A2, FANCA, FBN3, FBXL19, FDPS, FGFR1,
FGFR4, FIGNL2, FKBP10, FOXD3, FOXM1, FOXP4, FSCB, FSCN1, FUS, FUZ, FZD7, G6PC3, GAPDH, GARIN2, GFER, GPR176, GPT2, GTPBP3, HCFC1R1, HDGF, HES3, HMGA1, HNRNPAB, HNRNPL, HYOU1,
IGF2BP1, IGF2BP2, IGF2BP3, IGFBP2, ILF3, JPT2, KDELR1, KDM1A, KHSRP, KIF26A, KIFC1, KNOP1, LIN28A, LLGL1, LMNB2, LMNTD2, LOC102724560, LSM14B, LSM4, LZTS2, MAD2L2, MAP2K2, MARCKSL1, MAZ, MBD3,
MCM2, MCM5, MCM7, MDK, MED22, MEX3D, MFGE8, MMP15, MRPL11, MRPL12, MTA1, MXD3, MYBL2, N4BP3, NACC1, NAT14, NCAPD2, NDUFS6, NELFB, NIPSNAP1, NLGN2, NME2, NME4, NMT1, NPM3,
NR2F6, NT5DC2, OBSL1, PABPN1, PALM3, PCBP2, PCGF2, PCNA, PCSK4, PCSK9, PCYT2, PDAP1, PELP1, PFAS, PGAM1, PGK2, PHB1, PHC1, PHGDH, PIK3R2, PKMYT1, PLCG1, PLCXD1, PODXL, POLD1,
POLR2L, POU5F1, PPDPF, PPM1G, PPP1R14B, PPP4C, PRMT1, PROCA1, PRR30, PTBP1, PTK7, PTMS, PTOV1, PTPRU, PYCR1, QPRT, RABL6, RAC3, RANBP1, RANGAP1, RBPMS2, RCC1, RCC2, RCOR2, RECQL4,
RNASEH2A, RND2, RP11-100G15.12, RP11-249L12.1, RPL13A, RPL28, RPL35, RPL36, RPL37, RPL37A, RPL8, RPLP2, RPS10, RPS15, RPS17, RPS28, RPS7, RPS9, RTN4R, SAE1, SALL2, SAMD1, SBK1, SELENON, SEMA6A,
SEPHS1, SERPINH1, SF3A2, SFRP1, SFRP2, SH3GL1, SHMT2, SIVA1, SIX5, SLC25A10, SLC39A1, SLC7A3, SMARCA4, SMARCB1, SMARCC1, SMARCD1, SMCP, SMO, SMPD4, SNF8, SNRPA, SNRPB, SORBS3, SOX12, SOX13,
SOX2, SPATA3, SPEM2, SPINDOC, SSBP3, SSRP1, STPG3, STRN4, TAF6, TBATA, TBC1D16, TCF3, TCF7L1, TCOF1, TCP11, TEAD4, TENT5B, TEX44, THOP1, TIMELESS, TKT, TOMM40, TONSL, TRAF4, TRAF7,
TRIM28, TRIM71, TRIOBP, TRIP6, TSSK1B, TSSK2, TSSK6, TUBB, TUFM, TYMS, U2AF2, UBE2S, VAT1, VCX, VN1R32P, VRTN, YAP1, ZBTB12, ZDHHC19, ZNF205, ZNF219, ZNF48, ZSCAN10, ZSWIM9

Set: CARHSP1 human tf ARCHS4 coexpression
